microRNA set: atrial fibrillation
Species: Mus musculus
Database: miEAA, MNDR mature

microRNAs (3):
mmu-miR-25-3p, mmu-miR-93-5p, mmu-miR-106b-5p
